Organism: Homo sapiens
Source: Human Phenotype Ontology gene annotations

Genes with this phenotype in their diseases (10):
- AHDC1 (AT-hook DNA binding motif containing 1): AHDC1-related intellectual disability-obstructive sleep apnea-mild dysmorphism syndrome (ORPHA:412069, occasional)
- CFAP20 (cilia and flagella associated protein 20): retinitis pigmentosa 107 (OMIM:621587, 1/1)
- COL11A2 (collagen type XI alpha 2 chain): Autosomal recessive otospondylomegaepiphyseal dysplasia (ORPHA:1427, very rare)
- GNB3 (G protein subunit beta 3): congenital stationary night blindness 1H (OMIM:617024, 1/4)
- H4C5 (H4 clustered histone 5): Tessadori-Van Haaften neurodevelopmental syndrome 3 (OMIM:619950, 1/17)
- HYAL2 (hyaluronidase 2): Muggenthaler-Chowdhury-Chioza syndrome (OMIM:621063, 2/2)
- NRL (neural retina leucine zipper): enhanced S-cone syndrome 2 (OMIM:621371, 1/1)
- OFD1 (OFD1 centriole and centriolar satellite protein): retinitis pigmentosa 23 (OMIM:300424, 1/2)
- POGZ (pogo transposable element derived with ZNF domain): intellectual disability-microcephaly-strabismus-behavioral abnormalities syndrome (OMIM:616364, 1/5)
- UBAP1L (ubiquitin associated protein 1 like): Zeitz-Han retinal dystrophy (OMIM:621558, 2/3)

Phenotype: Mild myopia
A mild form of myopia with up to -3.00 diopters.
Identifier: HP:0025573
Parent terms: is a Myopia
